tRNA (N(6)-L-threonylcarbamoyladenosine(37)-C(2))-methylthiotransferase activity
Drosophila melanogaster, Gene Ontology annotations

Catalysis of the reaction: N(6)-L-threonylcarbamoyladenosine(37) in tRNA + [sulfur carrier]-SH + AH2 + 2 S-adenosyl-L-methionine = 2-methylsulfanyl-N(6)-L-threonylcarbamoyladenosine(37) in tRNA + [sulfur carrier]-H + 5'-deoxyadenosine + L-methionine + A + S-adenosyl-L-homocysteine + 2 H+.

Identifier: GO:0035598
Synonyms: N6-threonylcarbomyladenosine methylthiotransferase activity; t6A methylthiotransferase activity
Parent terms: is a methylthiotransferase activity; is a catalytic activity, acting on a tRNA
Aspect: molecular function
Evidence codes: IBA biological aspect of ancestor; IEA electronic annotation; ISS sequence or structural similarity

Genes annotated directly (1):
- CG6550 (uncharacterized protein): enables, IEA; ISS; IBA
